Organism: Homo sapiens
Source: miEAA, NPInter mature

microRNAs (58):
hsa-miR-300, hsa-miR-301b-3p, hsa-miR-302e, hsa-miR-155-3p, hsa-miR-301a-3p, hsa-miR-505-3p, hsa-miR-561-3p, hsa-miR-17-3p, hsa-miR-106a-3p, hsa-miR-381-3p, hsa-miR-365a-3p, hsa-miR-548s, hsa-miR-320a-3p, hsa-miR-105-3p, hsa-miR-145-3p, hsa-miR-130a-3p, hsa-miR-1284, hsa-miR-520b-3p, hsa-miR-545-3p, hsa-miR-144-3p, hsa-miR-512-3p, hsa-miR-519a-3p, hsa-miR-519d-3p, hsa-miR-520a-3p, hsa-miR-20a-3p,
hsa-miR-93-3p, hsa-miR-454-3p, hsa-miR-636, hsa-miR-885-3p, hsa-miR-106b-3p, hsa-miR-30b-3p, hsa-miR-143-3p, hsa-miR-372-3p, hsa-miR-302a-3p, hsa-miR-1252-5p, hsa-miR-520e-3p, hsa-miR-302d-3p, hsa-miR-520c-3p, hsa-miR-548u, hsa-miR-3192-5p, hsa-miR-320b, hsa-miR-302b-3p, hsa-miR-520d-3p, hsa-miR-548t-5p, hsa-miR-4295, hsa-miR-320c, hsa-miR-302c-3p, hsa-miR-519b-3p, hsa-miR-373-3p, hsa-miR-130b-3p,
hsa-miR-519c-3p, hsa-miR-520f-3p, hsa-miR-323a-3p, hsa-miR-526b-3p, hsa-miR-4315, hsa-miR-20b-3p, hsa-miR-490-3p, hsa-miR-1231

microRNA set: ASF1A
